# Immunoglobulin genes

Organism: Homo sapiens
Source: Human Protein Atlas

Genes (214):
IGKV3-11 IGLV5-48 IGHD2OR15-2B IGHD1-26 IGHV3-23 IGLV2-14 IGHD6-19 IGHV8-51-1 IGLC2 IGHJ6 IGLJ1 IGHD1-7 IGHD2-21 IGLV3-22 IGKV1-9 IGHV1OR15-1 IGHD4OR15-4A IGLV1-47 IGKV1D-16 IGHV1-2 IGLV2-18 IGHD1-14 IGKV2-30 IGLV9-49 IGKV1D-12
IGLJ5 IGHV1OR15-9 IGHD3-16 IGHV3-38 IGHV3-74 IGHG4 IGKC IGHV3-64D IGKV1-33 IGHV1-45 IGLV7-43 IGLJ4 IGHV4-30-2 IGKV3D-7 IGKV1D-39 IGLC3 IGHD6-6 IGHD1OR15-1A IGHV3-13 IGLC1 IGHV3-7 IGHV1-3 IGLV1-51 IGLV2-23 IGKV1-37
IGHG3 IGKV2D-26 IGHV1-69 IGHV1-69D IGKV6D-41 IGKV2D-28 IGKV3D-11 IGHV1OR21-1 IGHD4-11 IGKV3-7 IGHV3OR16-10 IGHD4-17 IGHV3-43 IGHD3-9 ENSG00000281179 IGHV4-34 IGHV3-16 IGHV4-39 IGHD2-2 IGHD7-27 IGHV2OR16-5 IGHV3-30 IGHD2OR15-2A IGLV4-3 IGKV3D-20
IGLV1-50 IGHD4-23 IGKV1-8 IGLJ3 IGLV3-1 IGKV2D-30 IGHG2 IGLV3-27 IGHV3OR16-12 ENSG00000278263 IGHV3OR15-7 IGKV1D-43 IGLJ2 IGKJ5 IGHD3OR15-3A IGHV2-5 IGKV1D-13 IGKV3OR2-268 IGHV6-1 IGHV3-73 IGHD2-15 IGKV1-16 IGKV1-5 IGHA1 IGHV2-26
IGKV3-15 IGLV8-61 IGHV1-24 IGKJ3 IGLV10-54 IGLV3-9 IGLV5-52 IGHD6-13 IGHV3OR16-8 IGKV3-20 IGHV3-35 IGKV1-6 IGLV3-16 IGHV3-64 IGHV1-46 IGHD IGKV2D-29 IGHV3-11 IGKV1OR2-108 IGHD4OR15-4B IGKV1D-37 IGKV1D-17 IGHD5-18 IGKV2-40 IGHD3OR15-3B
IGHE IGKJ4 IGHJ5 IGKJ2 IGHV3-66 IGLV3-12 IGHJ2 IGLV1-40 IGHV7-81 IGHD5OR15-5B IGHV3-21 IGLV4-69 IGKV2D-40 IGHJ3 IGHV3OR16-9 IGHV3OR16-13 IGHV1-69-2 IGLV1-36 IGKJ1 IGHD1-20 IGHD5-5 IGLJ6 IGKV4-1 IGKV2-28 IGHD5OR15-5A
IGHG1 IGHV4OR15-8 IGHV2-70 IGKV1-12 IGLV6-57 IGHV4-61 IGHD5-12 IGKV5-2 IGHV5-10-1 IGHV3-33 IGLV3-10 IGHV3-53 IGLV2-33 IGLV5-45 IGLV5-37 IGKV3D-15 IGHD3-3 IGHV3-72 IGHV1-18 IGKV6D-21 IGKV1-27 IGKV1-17 IGLV7-46 IGHV4-59 IGHV3-49
IGHD1-1 IGHD3-10 IGLV1-44 IGKV2D-24 IGLV2-8 IGLC7 IGHV3-48 IGLV3-32 IGHD5-24 IGHD6-25 IGHV5-51 IGLV4-60 IGKV1D-8 IGHV4-4 IGHV7-4-1 IGLV3-19 IGLV11-55 IGLJ7 IGKV6-21 IGHV1-58 IGLV3-25 IGHD1OR15-1B IGKV1D-42 IGKV2-24 IGHJ1
IGHD3-22 IGLV3-21 IGHV2-70D IGHV3-20 IGHJ4 IGHA2 IGHV4-28 IGHV3-15 IGHM IGKV1D-33 IGKV1-39 IGLV2-11 IGHD4-4 IGHD2-8
